Organism: Mus musculus
Source: Enrichr library MGI Mammalian Phenotype 2017
Set type: genes associated with a phenotype

Genes (62):
- Acadl (acyl-Coenzyme A dehydrogenase, long-chain)
- Adcyap1 (adenylate cyclase activating polypeptide 1)
- Aldh2 (aldehyde dehydrogenase 2, mitochondrial)
- Ank2 (ankyrin 2, brain)
- Ap2a2 (adaptor-related protein complex 2, alpha 2 subunit)
- Apc (APC, WNT signaling pathway regulator)
- Bco1 (beta-carotene oxygenase 1)
- Bmal1 (basic helix-loop-helix ARNT like 1)
- Bscl2 (BSCL2 lipid droplet biogenesis associated, seipin)
- C3 (complement component 3)
- Ca7 (carbonic anhydrase 7)
- Cavin1 (caveolae associated 1)
- Ccdc120 (coiled-coil domain containing 120)
- Ccdc80 (coiled-coil domain containing 80)
- Cpt1a (carnitine palmitoyltransferase 1a, liver)
- Csf2 (colony stimulating factor 2 (granulocyte-macrophage))
- Ecscr (endothelial cell surface expressed chemotaxis and apoptosis regulator)
- Epm2a (epilepsy, progressive myoclonic epilepsy, type 2 gene alpha)
- Fabp3 (fatty acid binding protein 3, muscle and heart)
- Fgf21 (fibroblast growth factor 21)
- Foxa2 (forkhead box A2)
- G0s2 (G0/G1 switch gene 2)
- Gfm1 (G elongation factor, mitochondrial 1)
- Hadh (hydroxyacyl-Coenzyme A dehydrogenase)
- Hadha (hydroxyacyl-CoA dehydrogenase trifunctional multienzyme complex subunit alpha)
- Hrh1 (histamine receptor H1)
- Dap (death-associated protein)
- Irs1 (insulin receptor substrate 1)
- Irs2 (insulin receptor substrate 2)
- Itga8 (integrin alpha 8)
- Kdm3a (lysine (K)-specific demethylase 3A)
- Ldlr (low density lipoprotein receptor)
- Lepr (leptin receptor)
- Lgals7 (lectin, galactose binding, soluble 7)
- Lipa (lipase A, lysosomal acid type)
- Lonrf3 (LON peptidase N-terminal domain and ring finger 3)
- Gck (glucokinase)
- Mc4r (melanocortin 4 receptor)
- Mgat4a (mannoside acetylglucosaminyltransferase 4, isoenzyme A)
- Ncor1 (nuclear receptor co-repressor 1)
- Nfkb1 (nuclear factor of kappa light polypeptide gene enhancer in B cells 1, p105)
- Nos3 (nitric oxide synthase 3, endothelial cell)
- Npy1r (neuropeptide Y receptor Y1)
- Osmr (oncostatin M receptor)
- Pde3b (phosphodiesterase 3B, cGMP-inhibited)
- Pdk4 (pyruvate dehydrogenase kinase, isoenzyme 4)
- Polr2h (polymerase (RNA) II (DNA directed) polypeptide H)
- Ppara (peroxisome proliferator activated receptor alpha)
- Pparg (peroxisome proliferator activated receptor gamma)
- Ppargc1b (peroxisome proliferative activated receptor, gamma, coactivator 1 beta)
- Prkaa2 (protein kinase, AMP-activated, alpha 2 catalytic subunit)
- Rpn2 (ribophorin II)
- Cd36 (CD36 molecule)
- Sdha (succinate dehydrogenase complex, subunit A, flavoprotein (Fp))
- Sgms2 (sphingomyelin synthase 2)
- Tbc1d4 (TBC1 domain family, member 4)
- Them5 (thioesterase superfamily member 5)
- THUMPD3-AS1
- Tlr2 (toll-like receptor 2)
- Trmt10a (tRNA methyltransferase 10A)
- Txnip (thioredoxin interacting protein)
- Zeb1 (zinc finger E-box binding homeobox 1)

Gene set: MP:0001554 increased circulating free fatty acid level
